Organism: Homo sapiens
Source: Enrichr library Rummagene transcription factors
Set type: gene sets mined from supplementary tables of open-access papers
Resource: https://rummagene.com/

Genes (15):
- NEB (nebulin)
- NEFH (neurofilament heavy chain)
- NF1 (neurofibromin 1)
- NF2 (NF2, moesin-ezrin-radixin like (MERLIN) tumor suppressor)
- NFE2L2 (NFE2 like bZIP transcription factor 2)
- NOTCH2 (notch receptor 2)
- NOTCH4 (notch receptor 4)
- NRAS (NRAS proto-oncogene, GTPase)
- NTRK1 (neurotrophic receptor tyrosine kinase 1)
- OMG (oligodendrocyte myelin glycoprotein)
- PBRM1 (polybromo 1)
- PCDH11X (protocadherin 11 X-linked)
- PCDH11Y (protocadherin 11 Y-linked)
- PDGFRA (platelet derived growth factor receptor alpha)
- PIK3CA (phosphatidylinositol-4,5-bisphosphate 3-kinase catalytic subunit alpha)

Gene list: PMC7338574-Data Sheet 1.docx-0-MYC MYC
Study: PMC7338574
